Organism: Mus musculus
Source: Alliance of Genome Resources disease annotations
Evidence codes: IEA electronic annotation

Associated genes (1):
- Rnf212 (ring finger protein 212): implicated via orthology, IEA based on RNF212 (Hsa)

Disease: spermatogenic failure 62
A spermatogenic failure that is characterized by male infertility due to nonobstructive azoospermia with complete metaphase arrest at the spermatocyte stage that has material basis in homozygous or compound heterozygous mutation in the RNF212 gene on chromosome 4p16.3.
Identifier: DOID:0112351
Synonyms: SPGF62
Parent terms: is a autosomal recessive disease; is a spermatogenic failure; is a azoospermia
